Organism: Salmonella enterica Typhimurium LT2
Source: iModulonDB, dataset core
Method: independent component analysis of an RNA expression compendium
Expression variance explained: 0.30%

Member genes:
- srlA (STM2832): PTS family glucitol/sorbitol-specific enzyme IIC component [Carbohydrate transport and metabolism]
- srlE (STM2833): PTS family, glucitol/sorbitol-specific IIB component [Carbohydrate transport and metabolism]
- slrB (STM2834): PTS family glucitol/sorbitol-specific protein [Carbohydrate transport and metabolism]
- srlD (STM2835): glucitol (sorbitol)-6-phosphate dehydrogenase [Lipid transport and metabolism]

iModulon: gutM iModulon
Regulator: gutM
Category: Uncharacterized
Overlap with the known regulon: precision 57%, recall 100%
